Organism: Homo sapiens
Source: ChIP-Atlas target genes
Method: ChIP-seq peaks within 1 kb of the transcription start site, averaged over public experiments; at most 1,000 genes are listed

Genes ranked by mean peak score (1000):
NPAS4 IQSEC3 XKR7 CELSR3 HTR5A RAB37 MTRNR2L2 CPLX2 L1CAM GLRA1 SCRT1 RANBP3 MTRNR2L8 BARHL1 EPHA10 CHGB NTSR2 HES3 SNAP25 GDAP1L1 LHFPL5 MAPK8IP2 PCNA OGDHL NPPB
CCDC92B SLC7A6OS PTPRS PRMT7 SCRT2 KLF11 CHRNB2 POLR2J3 SST RBM28 CHRM4 VGF MMP24 TRIM44 ANK1 SEZ6 STMN3 RFC1 KCNK12 SRRM3 DNAJC6 PMS2 AIMP2 CDIP1 LEMD3
CHGA PTPRN UNC80 ABCC6 GCFC2 KDM3A USP14 SCGN GRM1 HEMK2 RABGGTA HMGA1 EPM2A SAYSD1 HDAC2 H4C12 UBE2Q1 LRRC59 HBQ1 MFF HPCA TMEM181 STK25 SLC12A5 AATF
KATNA1 PDE1C SCFD1 PET117 KAT14 HECTD1 NOL7 MRPL3 MARCHF4 CCDC88C EIF4A3 RSPH3 CYB5R4 NDUFAF5 ESF1 CCNL1 RNF130 SVOP KANSL3 NME1-NME2 NME1 GOPC ANKRD36C FRA10AC1 ODC1
GTF3C3 DUS2 DDX28 TTC1 PHF1 AIP RAD50 HDAC4 SLBP RMND5A YARS1 S100PBP E2F6 ATIC HM13 MED23 PGBD5 CERS6 STX16 PTDSS1 MTERF3 TIGD1 EIF4E2 DYNLT2 ERMARD
RBM18 MRRF GPR78 DHDDS NABP1 DTD2 CACYBP CDK5RAP1 TMEM242 EVI5 TINF2 PTP4A2 NUF2 ARFGEF2 IKZF3 MC1R PUM2 GINS1 POLR2C PLEKHM3 CRH SLC25A21 ARFGAP3 MTHFD2 GTF3A
ZNF383 ZNF292 ZSWIM7 TTC19 UTP11 WDR36 ACAD9 MOB4 HEATR5A CKLF-CMTM1 CKLF AP3B2 KCNH6 ZNF473 VRK3 THOC3 LAMP1 TRIM67 TM9SF1 SGTA TMEM179 ABCA3 LRRC37A3 SARAF POGK
SPOP PIK3R3 ID2 LCLAT1 DNAJC11 SNRPD1 RANBP2 XRN2 EIF2B3 ZNF84 TRIP4 VWC2L NOP14 GRK4 GINS3 CDC16 NHLRC1 GZF1 FMNL3 FITM2 DDX1 SRSF6 OPRM1 ARL6IP1 VRK2
WTAP SOD2 SEZ6L2 ASPHD1 IRF9 AGPS TOB1 LUC7L FAM177A1 NRSN1 NEURL2 CTSA CNPPD1 ZNFX1 ZFYVE27 TTPAL NDUFS3 LOC112694756 KBTBD4 ANKRD36 TEFM CSTF1 AURKA SRSF2 MFSD11
TEX19 TBC1D13 ITPRID2 WDR35 VDAC3 NAGK MSH5 ACBD6 SEH1L MED31 C17orf100 BICDL1 PHF3 LMCD1 H4C15 H4C14 DCP1A ATXN2L SLC39A3 SCAF11 H4C4 GTF2H2C_2 FANCL DIABLO CEP295
STAT3 PNPT1 CLK1 AARS2 RPL31 CPNE4 TPH2 H4C11 TMEM169 PECR AP3S2 WASHC1 SAR1B BCL7C TOMM5 SNRPB2 SLC35F5 MCOLN1 PBLD MTF2 HNRNPH3 IFT38 PRKDC MCM4 DDX19A
NBPF1 TMX3 DHRS4L2 CCDC102B SCAMP5 NAT10 C10orf88 ATP5F1E XKR9 LACTB2 MRPL58 MARCHF7 GPR158 GMCL1 ANKAR USP37 PGRMC2 HS3ST2 CNOT9 WDSUB1 UFL1 HSPE1-MOB4 HSPE1 HSPD1 ENO1
EBAG9 WASHC2C CALM1 SNRPB PMVK CC2D1A BRME1 COMMD1 CCT4 RBL1 ANKRD34C ZNF23 SYNDIG1L EFCAB13 VPS29 RNASEH1 RAD9B DUS1L CLVS1 RAD54L2 RIOK2 PPP1CB BCL7B SLC38A2 BRMS1L
SPRYD4 USPL1 USP4 HMGB1 EIF2S2 CPQ ANO10 ABHD5 NOB1 UNC50 RPS7 NAE1 COA5 ZNF451 TRMT6 NUCLEOLIN MCM8 LTV1 G2E3 TMEM106B MTMR2 MRS2 HAPSTR1 TAMM41 C14orf119
ACIN1 GTF2H2 CNPY3 AHCY ZNF248 E2F1 DNAH14 CENPA XPO5 POLH GGA2 HNRNPF ZNF337 USP42 MIA2 CASC3 ABCF1 SNX5 RAB5IF PYGB MGME1 ESCO1 NCOA5 ACTL6B XKR4
NR1D1 NDUFA12 LDHA E2F3 PLD6 SMIM26 SCAPER RTF2 BIRC6 TTI1 RPRD1B PCNX4 NANP ZNF219 URGCP UBE2D4 TRIAP1 OLA1 WDR33 RRP1B PIGF HSF2BP ERCC3 CRIPT CCDC88A
APMAP NUP50 CALM2 ZC3H15 HES6 RPL5 PEX3 FAAH ADAT2 RPL10A COA7 CCNC ATP5MC2 ZNF783 TUBGCP3 THUMPD3 ZBTB35 TPRA1 TACO1 MCM2 RPLP1 SRSF1 RPS3A MRPS5 ZBTB45
PTGES3 H4C3 GOSR2 CDC27 H3-3B GMNN ANAPC11 ALYREF KIAA1586 DSN1 RAB4A H2BC17 H2AC17 ZCCHC7 PMS1 ORMDL1 COPS6 ACSL3 METTL9 GJA10 DHX40 CCDC66 SRSF7 POLE4 IFNAR1
CDCA7 ABCB6 HDDC2 EIF3B CTNNBL1 ZC3H7A SRP54 MRPS35 AAR2 TCAIM SETD9 COMMD2 PHF20 MRPL21 LONP1 IGHMBP2 HBS1L ERLIN1 CATSPERD NAA20 MEIS1 CSE1L ROMO1 PDHB PCMTD2
PALB2 NHEJ1 NFS1 FUS DYNC2I1 DCTN5 BLM MRM3 LDAH GLOD4 CFL2 AP3S1 PSMF1 TMA16 PKP4 MAPK8 CMTR2 TSEN54 SLC35A3 PCIF1 NPM1 IPO4 CASKIN2 MRPL44 AP3B1
ALKBH2 SNX17 MRPL39 EIF2B4 ZSCAN30 PEBP1 NOC3L MTRFR SLC25A36 GEMIN2 ATAD2B SURF6 RSL1D1 MNAT1 METTL5 KRI1 GRIA2 STK4 NRF1 GTF2H2C PRMT5 H4C2 GORASP2 GLS2 COPS7B
CCDC138 TTLL4 YTHDF1 TASOR MRPL40 HIRA TRA2B SPTSSA MAN1A1 EXOSC3 ATP6V1B2 ACTR5 TNFRSF21 TMEM230 SLC25A13 RWDD1 MLLT1 HMGCS1 HHIPL1 FAN1 CCDC85C ZNF770 NRL INTS12 INKA2
GSTCD AMZ2 XRCC5 TRMU PSME3 POMZP3 NUP153 FANCD2 DDX18 TBCD NGDN NCK1 DENND6A PEDS1-UBE2V1 PEDS1 MTCH2 ZNF280D GATAD2A FANCA PCCB NOXA1 CHAMP1 MAT2A CCDC83 VPS16
RPS15 PHOSPHO2 PCED1A MIPOL1 CFAP210 TRPC4AP ITGB3BP EFCAB7 COG7 WDR45B RPS6 PCSK9 EXD2 SLC25A10 RAP2B MTHFD1L ARL2BP RPL22 MRPL45 MANBAL CBFA2T2 C15orf61 WFDC3 PARL DNTTIP1
SGF29 RMDN2 OSBPL8 H4C5 EDEM2 COPB1 THUMPD1 SIAH1 NUS1 GTF2B TOMM22 TCFL5 NSUN5 GPHRA ZFR RGPD8 RGPD6 RGPD5 NUP54 FAM227B EAPP DTWD1 CEP192 REX1BD PKIG
NT5DC1 DPY30 CRLS1 CEP68 WDR74 SECISBP2 RALGAPA1 NSFL1C NDUFA6 MAP2K2 LRP6 H2AX FARSB EIF3CL EIF3C DPY19L4 C1QBP ALG1 TIMM22 STK16 MAP1LC3B GLB1L FBXO31 DCAF11 YPEL1
UTP4 RTL10 GNB1L DERPC CHTF8 ATRN AP5S1 TARS3 MBD3 HNRNPR GEMIN7 COPS7A APOB VPS52 RPS18 PYURF POLR3E PIGY LOC100287896 LIPT2 HSPA1B HINT3 HERC3 BUD13 ZFP1
UBE2V2 SNRPG NMRAL1 HMOX2 PREPL NDUFAB1 HIRIP3 CAMKMT NXF1 MAP2K7 BIRC2 KCNB1 CCDC126 XYLB RPS15A PTPDC1 PARK7 MRPS23 H1-2 GID8 ENOSF1 DIDO1 CLTC XTBD1 SCAND1
NET1 DDIT4 DCP1B CYP20A1 ZNF391 RBBP6 POLG2 GEMIN5 G6PC3 CISD1 ARMC9 UCKL1 KIZ CPPED1 TMEM248 TENT4A PIP4P1 OXA1L ESYT3 CUL5 ZSCAN26 NFKBIZ LEMD2 KIAA1958 GMDS
DHRS4 CLN5 HSDL2-AS1 SERINC3 SDHD PSMD7 PLD3 MPHOSPH10 MCEE MAPK14 C19orf47 TSLIG3B ZNF696 RETSAT PSMG4 PSMD3 NRBP1 DCAF10 CPSF1 CCT2 THNSL1 TEX14 RAD51C PARP2 FERMT1
UQCRC1 SLC25A51 RFC4 RBM12 NUP62 NFAT5 MRPL53 L3HYPDH JKAMP IL4I1 IDH3B CPNE1 ATF5 AK2 ACY1 ZCWPW1 WASHC4 TF PRDX1 MEPCE MBIP HNRNPH1 DHRS2 ANKHD1-EIF4EBP3 ANKHD1
VTA1 TTC7A TRIM25 PSMB1 POFUT1 PLAGL2 ORC5 NMBR MCFD2 EIF2AK1 EEF1AKMT2 SRD5A3 SEC23A PGD ASNSD1 ASDURF ADK ACSF3 TTI2 PDIA3 MRPL27 MOGAT1 HLCS GPCPD1 GNPDA2
EME1 RTEL1 PSMD8 PSMD12 NFKBIA MTIF2 H3C3 EPS8 ZNF3 XRRA1 TMEM268 TMEM18 SUMO2 SPCS2 RPTOR COQ9 CIAPIN1 ZNRF2 SLC35B3 RPL28 NEMF DDX59 DDX50 CPNE9 COX18
ASCC1 ANAPC16 WDR48 TRIM26 TOB2 SCN11A POLR1H KPNA5 GOT2 DUSP28 ANKMY1 TOR1AIP1 TANK SUMF1 RPL37 LRP2BP GCA FOXJ3 EXOC2 CNTRL C5 ATG16L1 ANKRD37 ALG8 USP53
TPD52L2 KIF2A COPS8 CHEK1 CDK5RAP3 AGL TRMT61B TRIM52 TMEM186 THOC1 STX18 SLC30A6 RPP21 PNPO PMM2 CTNNB1 CITED2 SLC3A2 SETD6 RUSF1 PITRM1 SLC71A1 LARP1B HEXA FBXO48
APPBP2 APLF SUPT3H SECISBP2L SAAL1 RAB10 MDC1 IMPDH2 GTF2H5 CWC25 AASDH TRAPPC12 RPP38 MPV17L KMT2C GPN2 COA3 CNTD1 PGCKA1 ZNF26 RAD9A PCMT1 SRPK1 SEPSECS PWP1
PSMD6 GCLC SLC25A4 SF3A1 PAQR4 NFX1 NFU1 NEK9 MRPS26 CCDC157 ZNF621 TNPO1 SUGP2 SNRPC OXSM ORC2 NGLY1 LONP2 IARS1 GFPT1 GCN1 FBXL17 CIMIP6 ARMC6 ADI1
ABCC11 ZNF501 TFRC SLC30A5 RAB18 NDUFA10 H1-10 ZC3H6 WRNIP1 PSIP1 KCTD2 ITGB1 EBPL ATP5PD IFT70A PRR3 PPP1R3D MVD MITD1 KIF23 GPR6 FAM217B CDPF1 CCNDBP1 TM2D3
KDM1A CCDC43 C16orf46 VARS1 TOMM34 SMAD5 RIF1 MIS18BP1 FGFBP3 ESYT2 DPP8 ACYP2 STIP1 SOX12 NUBP1 MTHFS ZER1 RPL12 RBBP9 PAXBP1 NCOA3 MRTFB LRSAM1 FAM120B ASCC3
ZNF180 TMEM41A THUMPD2 RBM7 ERCC6L2 C11orf71 TMX4 NOL10 MYH7B LRBA GSS FKTN EXOSC6 ETAA1 EIF3D ARPP19 ARHGDIA ZNF335 TTC4 SF3A2 RHOB RDH14 PLEKHJ1 DCAF8 DAD1

Factor: ZNF138 (zinc finger protein 138)
